AHRR (aryl hydrocarbon receptor repressor)
Homo sapiens, ChEA3 tissue library, pancreas

Content: genes co-expressed with the factor in samples of this tissue

Co-expressed genes (300):
R3HDML, CLMP, FRMD8, MTCYBP16, HS3ST1, FOXL2, SSTR5, IGFBP1, EDAR, GGTLC5P, ELFN2, LRP5, TOR4A, SLCO4A1, ESPNL, FOXL1, BMP7, OR2AL1P, FOXL2NB, SIGLEC16, RP11-762B21.5, PCNX3, LHX1, SHISA2, SLC1A1,
CTD-2228K2.1, ADRA1B, RXFP4, RP11-417J1.3, DUSP5P1, C1QTNF8, RP11-736N17.11, PARP4P1, SPTBN2, BCRP4, ADAMTS15, PCSK6, TNFSF15, C1orf94, HTR1D, ADM2, APLP2, ITGB4, CHPF, GGT1, NGEF, TRPV2, HOXA13, SLC1A5, SLC6A9,
SERPINE2, ABCD1, RP11-241M13.2, LTBP3, AC254788.1, GGT3P, ADRA1D, RP1-290F12.3, PCDHGA10, PLCD3, PLA2R1, ZNRF2P1, LGR6, ACKR4, SLC15A1, STRA6, CNTNAP3, KIAA0040, ITGB5, FAM187B, PDPK2P, CTSA, TRERF1, AL357140.1, ARAP1,
SLC7A5, DPY19L1, TGFBR2, ARRB1, MTND3P1, RP11-536P16.5, PCK2, RPE65, WNT7B, UGT1A10, CPT1A, VTI1BP4, CRLF2, C1orf226, RIN1, FZD1, KB-1269D1.8, CSMD2, RP11-474N8.9, RP11-49I11.3, STAC, PHB1P5, SHH, DND1P1, EGFR,
CA15P1, CHST7, ANK1, RP11-565P22.6, PC, BLID, CH507-154B10.3, DASS-397D15.4, SULF2, HLA-U, TUBB8P1, FGFRL1, IGSF9B, AK3P5, AC087762.1, RP11-10K17.3, RP11-598D12.4, SP9, HLA-Z, CLIP2, H3-4, TNRC18, ZDHHC8BP, AMIGO2, CLSTN1,
SPATA25, TOX2, HSD17B2, CD24P4, TAS1R3, EN1, SHMT1P1, KIRREL1, PHGDH, PITPNM1, PLEC, IL17RA, CHAC1, ZIC2, RANP9, BCAN, HIGD1AP6, RP11-485B17.5, GGT4P, IRS2, OMP, RP11-756D7.1, NCOR2, COL17A1, TBX15,
RP11-958N24.1, SHMT2, ACSL5, NCDN, TLR6, CDC42EP2, BAHCC1, C11orf68, RXRA, SPATA46, RP11-392E22.5, CACNG6, SLC35F6, CHRM1, HMGB4, EP400, SLC14A1, PYCR1, RP11-343C2.10, UNC5A, MET, GPR39, PNPLA6, HPCAL1, NTN3,
DPEP1, RP13-122B23.9, ARL4C, UGT1A13P, SLC16A4, RBM17P2, C16orf90, SLC13A3, XXBAC-B444P24.10, MMP1, PIGFP3, SLAMF6P1, EVPL, KCNV2, TPCN1, CELSR1, C2CD2L, NIBAN1, SLC20A1, ERAP2, PAX8, PSAT1, TNFRSF8, SEBOX, DHRS3,
RP11-74M13.3, AC013410.2, MARS1, MEGF6, TMT1B, VCAN, GJA3, RP11-887P2.3, STPG3, PTPN23, HSPA12A, SLC52A2, GLI2, PFN1P3, HCFC1, SBF1, CDCP1, AKAP1, RP11-677M14.6, PCDH7, HDGFP1, NXPE2, RP11-1223D19.2, ALDH1L2, SREBF1,
CPNE7, FAM53A, ISL2, OBSCN, SLC38A1, PRKAB1, CORO7-PAM16, OR7E86P, TIMP4, FOXK1, RP11-344N17.2, CTD-2228K2.2, PKD1P1, DSCAML1, ZIC5, TMEM185B, UNC93B1, FAM43B, RP11-12A20.10, RPTOR, RP11-375A20.1, PCDHGA9, EPHA2, RELA, SLC35E4,
PVRIG2P, GRIN2D, DDX11, ACTL10, RP11-467L13.5, YARS1, ZNF341, PCDHGB6, NHS, DRD1, TRIOBP, PATE3, TIGD5, HFE, NUP62CL, SNTB1, SLC4A2, ALG1L6P, HTRA1, CRTAP, GJD3, MEPCE, RP11-255A11.4, IL31RA, IGLVVI-25-1,
PADI3, TBC1D8, TNFRSF11B, RP4-816N1.8, AP5B1, SCN4A, RP11-19J3.5, RP11-324F21.1, NAGA, ITPRIPL1, LDHAL6FP, VIPR1, FBXL14, ZNF469, OSR2, ABCG8, CCDC85B, RP11-345P4.6, BCAR1P2, ZNF696, PPAN-P2RY11, UGT1A4, ABCA3, TIMD4, INTS1
